Transcription factor: MAFA (MAF bZIP transcription factor A)
Species: Homo sapiens
Database: DoRothEA, low-confidence levels D and E
Confidence scale: A (highest, curated) to E (lowest, predicted from motifs or co-expression)

Confidence E, positive mode of regulation (27):
ALPK3, APOBEC2, ASB10, ASB2, BEST3, CAMK2A, CAMTA1, COX6A2, DES, DNAJB2, DUSP26, ENO3, GCGR, HHATL, HSPB8, INS, KCNJ11, KLHL40, MYOZ1, PC, PPP1R27, PROB1, SMTNL2, SRL, TGFBR3L,
TRIM72, ZNF672
